GO term: cell periphery
Species: Candida albicans SC5314
Database: Gene Ontology annotations
Description: The broad region around and including the plasma membrane of a cell, encompassing the cell cortex (inside the cell), the plasma membrane, and any external encapsulating structures.
Identifier: GO:0071944
Parent terms: is a cellular anatomical structure
Child terms with annotated genes: plasma membrane (547); cell cortex (131)
Aspect: cellular component
Further genes annotated only to more specific terms: 637
Evidence codes: IBA biological aspect of ancestor; IDA direct assay; IEA electronic annotation

Genes annotated directly (4):
- BOI2 (Boi2p): located in, IDA PMID:40294162
- PHO84 (phosphate transporter): located in, IEA
- RSP5 (NEDD4 family E3 ubiquitin-protein ligase): located in, IEA
- ISC1 (inositol phosphosphingolipid phospholipase): located in, IEA

Genes annotated directly: is active in, IBA (6):
- CHS1 (chitin synthase)
- CHS2 (chitin synthase I)
- CHS3 (chitin synthase)
- CHS8 (Chs8p)
- ROM2 (Rho family guanine nucleotide exchange factor)
- TUS1 (Rho family guanine nucleotide exchange factor)
